PMC11637729-BJH-205-2450-s001.docx-0-SALL4_SALL4
Homo sapiens, Harmonizome dataset Rummagene Transcription Factor Associations 2026

Study: PMC11637729
Set type: transcription factor
Association: gene-transcription factor associations from automated text-mining of biomedical literature
Measurement: association by text-mining

Genes (88):
- TMEM165 (transmembrane protein 165)
- STAT4 (signal transducer and activator of transcription 4)
- SMARCAL1 (SNF2 related chromatin remodeling annealing helicase 1)
- TREX1 (three prime repair exonuclease 1)
- STING1 (stimulator of interferon response cGAMP interactor 1)
- WDR1 (WD repeat domain 1)
- SLC7A7 (solute carrier family 7 member 7)
- SLC35A1 (solute carrier family 35 member A1)
- XIAP (X-linked inhibitor of apoptosis)
- XPR1 (xenotropic and polytropic retrovirus receptor 1)
- SPP1 (secreted phosphoprotein 1)
- SPRED2 (sprouty related EVH1 domain containing 2)
- TNFSF12 (TNF superfamily member 12)
- SMARCD2 (SWI/SNF related BAF chromatin remodeling complex subunit D2)
- SKIC2 (SKI2 subunit of superkiller complex)
- STAT1 (signal transducer and activator of transcription 1)
- TNFRSF13B (TNF receptor superfamily member 13B)
- STAT2 (signal transducer and activator of transcription 2)
- TNFAIP3 (TNF alpha induced protein 3)
- SC5D (sterol-C5-desaturase)
- VPS45 (vacuolar protein sorting 45 homolog)
- TLR8 (toll like receptor 8)
- SCN9A (sodium voltage-gated channel alpha subunit 9)
- SMC5 (structural maintenance of chromosomes 5)
- STOX1 (storkhead box 1)
- TGFB1 (transforming growth factor beta 1)
- SH2D1A (SH2 domain containing 1A)
- USB1 (U6 snRNA biogenesis phosphodiesterase 1)
- SP110 (SP110 nuclear body protein)
- SASH3 (SAM and SH3 domain containing 3)
- SOS1 (SOS Ras/Rac guanine nucleotide exchange factor 1)
- SMPD1 (sphingomyelin phosphodiesterase 1)
- WFS1 (wolframin ER transmembrane glycoprotein)
- UROS (uroporphyrinogen III synthase)
- TALDO1 (transaldolase 1)
- TTC7A (tetratricopeptide repeat domain 7A)
- SCN11A (sodium voltage-gated channel alpha subunit 11)
- UNC13D (unc-13 homolog D)
- TLR7 (toll like receptor 7)
- TBC1D24 (TBC1 domain family member 24)
- TOM1 (target of myb1 membrane trafficking protein)
- TNFSF4 (TNF superfamily member 4)
- USP18 (ubiquitin specific peptidase 18)
- TBL1XR1 (TBL1X/Y related 1)
- TNFSF11 (TNF superfamily member 11)
- SAMHD1 (SAM and HD domain containing deoxynucleoside triphosphate triphosphohydrolase 1)
- TYMS (thymidylate synthetase)
- SNX10 (sorting nexin 10)
- TBXAS1 (thromboxane A synthase 1)
- SF3B1 (splicing factor 3b subunit 1)
- STAT5B (signal transducer and activator of transcription 5B)
- SLC37A4 (solute carrier family 37 member 4)
- UFD1 (ubiquitin recognition factor in ER associated degradation 1)
- SEC24C (SEC24 homolog C, COPII component)
- UQCRFS1 (ubiquinol-cytochrome c reductase, Rieske iron-sulfur polypeptide 1)
- TFRC (transferrin receptor)
- THBD (thrombomodulin)
- SAT1 (spermidine/spermine N1-acetyltransferase 1)
- SLC20A2 (solute carrier family 20 member 2)
- TUBA8 (tubulin alpha 8)
- SOS2 (SOS Ras/Rho guanine nucleotide exchange factor 2)
- TET2 (tet methylcytosine dioxygenase 2)
- SLF2 (SMC5/6 complex localization factor 2)
- SKIC3 (SKI3 subunit of superkiller complex)
- TPP2 (tripeptidyl peptidase 2)
- TCIRG1 (T cell immune regulator 1, ATPase H+ transporting V0 subunit a3)
- TCN2 (transcobalamin 2)
- SCARB2 (scavenger receptor class B member 2)
- TRNT1 (tRNA nucleotidyl transferase 1)
- SLC39A7 (solute carrier family 39 member 7)
- TBX1 (T-box transcription factor 1)
- ZAP70 (zeta chain of T cell receptor associated protein kinase 70)
- ZNFX1 (zinc finger NFX1-type containing 1)
- SRSF2 (serine and arginine rich splicing factor 2)
- SOCS1 (suppressor of cytokine signaling 1)
- TNFRSF13C (TNF receptor superfamily member 13C)
- SLC46A1 (solute carrier family 46 member 1)
- TNIP1 (TNFAIP3 interacting protein 1)
- SLC19A2 (solute carrier family 19 member 2)
- SCN10A (sodium voltage-gated channel alpha subunit 10)
- UBE2L3 (ubiquitin conjugating enzyme E2 L3)
- STAT3 (signal transducer and activator of transcription 3)
- UBA1 (ubiquitin like modifier activating enzyme 1)
- SRP54 (signal recognition particle 54)
- WIPF1 (WAS/WASL interacting protein family member 1)
- SARS2 (seryl-tRNA synthetase 2, mitochondrial)
- WARS2 (tryptophanyl tRNA synthetase 2, mitochondrial)
- STT3B (STT3 oligosaccharyltransferase complex catalytic subunit B)
